presumptive segmental plate
Danio rerio, Alliance of Genome Resources curated wild-type expression

Embryonic structure part of the mesoderm fated to become segmental plate.

Identifier: ZFA:0000053
Synonyms: presumptive segmental plates
Parent terms: is a anatomical entity; is a embryonic structure; part of mesoderm
Aspect: zebrafish anatomy

Genes expressed here (51):
- acta2 (actin alpha 2, smooth muscle): (Gastrula:Bud, RNA in situ)
- actc1b (actin alpha cardiac muscle 1b): (Gastrula:50%-epiboly, RNA in situ); (Gastrula:Germ-ring, RNA in situ); 4 more
- arl4aa (ARF like GTPase 4Aa): (Gastrula:50%-epiboly, RNA in situ); (Gastrula:Shield, RNA in situ); 4 more
- arrb2a (arrestin, beta 2a): (Gastrula:90%-epiboly, RNA in situ); (Gastrula:Germ-ring, RNA in situ); 4 more
- atp1b1a (ATPase Na+/K+ transporting subunit beta 1a): (Gastrula:75%-epiboly, RNA in situ); (Gastrula:50%-epiboly, RNA in situ); 4 more
- bhik (bhikhari): (Gastrula:50%-epiboly, RNA in situ); (Gastrula:90%-epiboly, RNA in situ); 4 more
- btg2 (BTG anti-proliferation factor 2): (Gastrula:50%-epiboly, RNA in situ); (Gastrula:75%-epiboly, RNA in situ); 4 more
- ca7 (carbonic anhydrase 7): (Gastrula:90%-epiboly, RNA in situ); (Gastrula:Bud, RNA in situ); 4 more
- dlc (deltaC): (Gastrula:Bud, RNA in situ) PMID:15766754; (Gastrula:Bud, RNA in situ) PMID:16545363
- dmrt2a (doublesex and mab-3 related transcription factor 2a): (Gastrula:Bud, RNA in situ) PMID:18815277
- efemp2b (EGF-like fibulin extracellular matrix protein 2b): (Gastrula:75%-epiboly, RNA in situ); (Gastrula:Shield, RNA in situ); 4 more
- fgf8a (fibroblast growth factor 8a): (Gastrula:Germ-ring, RNA in situ); (Gastrula:50%-epiboly, RNA in situ); 4 more
- fn1b (fibronectin 1b): (Gastrula:75%-epiboly, RNA in situ); (Gastrula:Bud, RNA in situ); 4 more
- foxb1a (forkhead box B1a): (Gastrula:Germ-ring, RNA in situ); (Gastrula:75%-epiboly, RNA in situ); 4 more
- foxc1a (forkhead box C1a): (Gastrula:Germ-ring, RNA in situ); (Gastrula:90%-epiboly, RNA in situ); 4 more
- fsta (follistatin a): (Gastrula:50%-epiboly, RNA in situ); (Gastrula:90%-epiboly, RNA in situ); 4 more
- fxr2 (FMR1 autosomal homolog 2): (Gastrula:Bud, RNA in situ); (Gastrula:Germ-ring, RNA in situ); 4 more
- fzd2 (frizzled class receptor 2): (Gastrula:Shield, RNA in situ); (Gastrula:90%-epiboly, RNA in situ); 4 more
- fzd7b (frizzled class receptor 7b): (Gastrula:Bud, RNA in situ)
- gadd45ba (growth arrest and DNA damage inducible beta a): (Gastrula:Bud, RNA in situ) PMID:15623554
- gadd45bb (growth arrest and DNA damage inducible beta b): (Gastrula:Bud, RNA in situ) PMID:15623554
- her1 (hairy-related 1): (Gastrula:75%-epiboly, RNA in situ) PMID:15766754; (Gastrula:Bud, RNA in situ) PMID:15766754; 1 more
- her4.2 (hairy-related 4, tandem duplicate 2): (Gastrula:Germ-ring, RNA in situ); (Gastrula:90%-epiboly, RNA in situ); 4 more
- her7 (hairy and enhancer of split related-7): (Gastrula:Bud, RNA in situ) PMID:15766754; (Gastrula:Bud, RNA in situ) PMID:16545363; 1 more
- hes1 (hes family bHLH transcription factor 1): (Gastrula:90%-epiboly, RNA in situ); (Gastrula:Bud, RNA in situ); 4 more
- hmgb3a (high mobility group box 3a): (Gastrula:Bud, RNA in situ)
- im:7135980 (im:7135980): (Gastrula:Germ-ring, RNA in situ); (Gastrula:75%-epiboly, RNA in situ); 4 more
- kdm7aa (lysine demethylase 7A a): (Gastrula:50%-epiboly, RNA in situ); (Gastrula:Germ-ring, RNA in situ); 4 more
- lratb.1 (lecithin retinol acyltransferase b, tandem duplicate 1): (Gastrula:Bud, RNA in situ) PMID:17098734
- meis1b (Meis homeobox 1 b): (Gastrula:75%-epiboly, RNA in situ); (Gastrula:Bud, RNA in situ); 4 more
- myf5 (myogenic factor 5): (Gastrula:75%-epiboly, RNA in situ); (Gastrula:Bud, RNA in situ); 4 more
- notch2 (notch receptor 2): (Gastrula:75%-epiboly, RNA in situ); (Gastrula:50%-epiboly, RNA in situ); 4 more
- pnhd (pinhead): (Gastrula:90%-epiboly, RNA in situ); (Gastrula:Germ-ring, RNA in situ); 4 more
- ppdpfa (pancreatic progenitor cell differentiation and proliferation factor a): (Gastrula:75%-epiboly, RNA in situ) PMID:19067490
- rasgef1ba (RasGEF domain family, member 1Ba): (Gastrula:Bud, RNA in situ) PMID:17239665
- sb:cb134 (sb:cb134): (Gastrula:90%-epiboly, RNA in situ); (Gastrula:Germ-ring, RNA in situ); 4 more
- sb:cb429 (sb:cb429): (Gastrula:Germ-ring, RNA in situ); (Gastrula:75%-epiboly, RNA in situ); 4 more
- shroom2a (shroom family member 2a): (Gastrula:75%-epiboly, RNA in situ); (Gastrula:50%-epiboly, RNA in situ); 4 more
- snai1a (snail family zinc finger 1a): (Gastrula:Bud, RNA in situ); (Gastrula:Shield, RNA in situ); 5 more
- sox11a (SRY-box transcription factor 11a): (Gastrula:Bud, RNA in situ)
- sox3 (SRY-box transcription factor 3): (Gastrula:Bud, RNA in situ)
- tbx16 (T-box transcription factor 16): (Gastrula:50%-epiboly, RNA in situ); (Gastrula:90%-epiboly, RNA in situ); 4 more
- tbx16l (T-box transcription factor 16, like): (Gastrula:75%-epiboly, RNA in situ); (Gastrula:50%-epiboly, RNA in situ); 4 more
- tcf15 (transcription factor 15): (Gastrula:90%-epiboly, RNA in situ); (Gastrula:Bud, RNA in situ); 4 more
- thumpd3 (THUMP domain containing 3): (Gastrula:Shield, RNA in situ); (Gastrula:Bud, RNA in situ); 4 more
- tsc22d2 (TSC22 domain family 2): (Gastrula:Bud, RNA in situ)
- unc45b (unc-45 myosin chaperone B): (Gastrula:50%-epiboly, RNA in situ); (Gastrula:Shield, RNA in situ); 5 more
- vcana (versican a): (Gastrula:Shield, RNA in situ); (Gastrula:75%-epiboly, RNA in situ); 4 more
- wu:fb80e01 (wu:fb80e01): (Gastrula:Bud, RNA in situ)
- wu:fc57f07 (wu:fc57f07): (Gastrula:Bud, RNA in situ)
- zfand5a (zinc finger, AN1-type domain 5a): (Gastrula:Bud, RNA in situ)
